# POU2AF1 (POU class 2 homeobox associating factor 1)

Organism: Homo sapiens
Source: TFLink, small-scale evidence

Targets (5):
- TK1 (thymidine kinase 1): inferred by curator [TRRUST]; PMID 15831936, 29087512
- IGH (immunoglobulin heavy locus): inferred by curator [TRRUST]; PMID 1423591, 29087512
- ID2 (inhibitor of DNA binding 2): inferred by curator [TRRUST]; PMID 29087512, 24801987
- TNFRSF17 (TNF receptor superfamily member 17): inferred by curator [TRRUST]; PMID 29087512, 17621271
- SPIB (Spi-B transcription factor): inferred by curator [TRRUST]; PMID 29087512, 24801987
